ZBTB49 (zinc finger and BTB domain containing 49)
Homo sapiens, ChEA3 tissue library, hematopoietic

Content: genes co-expressed with the factor in samples of this tissue

Co-expressed genes (300):
OR7E86P IGHVII-51-2 MTCYBP2 NDUFA8P1 CTB-179I1.1 UGT2B26P RP11-340I6.4 CTD-2089O24.2 OR7E122P OR7E129P VSTM5 H2AZP3 COBL ATP6V1H HMGN2P8 FANCF OR7E128P RP11-157L3.6 RP11-5O23.1 RP11-820I16.2 RP11-1H15.1 ZNF879 RP11-497H16.8 RPL6P8 IGSF8
RP11-497H16.5 COP1 HNRNPA1P30 SLC25A31 RP11-325O24.1 IFT54 ZNF614 SH3BGR APAF1 AC012354.8 SUMO2P3 SLC46A3 ENPP7P11 GCSAM AOX3P MRPS21P1 FAM185A RP11-231C14.8 HNRNPA1P57 TMEM79 BRAF RPL7P7 RP11-27I1.4 AGPS MAGEF1
LINC00431 LHX4 PUS10 LL22NC03-88E1.17 RP11-290L1.4 RP11-294C11.5 RP11-463H24.1 NDUFA9P1 ZNF138 OSTCP8 CYFIP2 VAV1 FAM13B OR7E91P OSCP1 EDC3 CTC-360J11.4 KRTAP12-4 RP11-598D12.2 OSBPL9P5 RP6-166C19.22 KRTAP2-1 CST9LP1 SNX3 APOM
NKTR AL590763.16 OR10G5P AC135999.2 KLK15 HRNR TPMTP3 GAPDHS HAUS6P2 ZDHHC7 RP11-82O19.2 RP4-592A1.2 AC138744.2 ZNF816-ZNF321P RP1-149A16.16 RP11-10L12.1 MCM5 RTL4 ADAMTS18 RERGL RP11-340I6.6 ECHDC3 SUCNR1 RP3-472M2.2 AC079781.5
LHX2 PLCL2 ZDHHC18 YWHAEP5 CTD-3233P19.7 OR5AM1P ATP5PBP5 ARMC1 AC010733.5 TCERG1 EIF2B2 HMGN2P7 RP5-1099D15.1 XRCC6P1 RPL30P13 EFNA3 SVIL2P AC068657.2 GYS1 RP11-493E3.2 LRRC37A2 RP11-314A20.1 PRORSD1P TOMM22P6 RP5-988G15.1
GUSBP6 CUL4A RP11-37J13.1 ZYG11B RPL37P23 BCKDK SPDEF HS3ST3B1 RP4-800M22.2 PPP1R18 ABHD2 GVINP1 RPL36AP48 UBE2L6 DNTT RP11-864G5.1 CST13P RP11-516A11.1 ZNF165 CCDC174 SLC25A38 NRBF2P4 PM20D1 RP11-365F18.1 AGAP6
TTC17 CREB3L4 PLEKHG4B RP11-413E1.2 ENPP7P12 RP11-378J18.10 PTTG2 TSHB ELOCP2 NUDT19P4 NIPSNAP3B RP11-341B24.3 RPF1 PCDH9 TUBB4BP6 GPS2P1 UGT3A2 CAPN13 MEIG1 RP11-378G13.2 LRRC34 MANBAL KRTAP10-11 PAIP1P1 PLEKHA3P1
ACAD11 CT47A11 HMGB1P26 UBA6 RP11-452K12.6 AC000078.5 OR52B5P ZFAND2B RAB34 PCNT PRB1 HNRNPH2 RP11-12A2.1 RAB11FIP1P1 RP11-440L16.1 ZBTB33 SEC63P1 TSEN34 RPS26P8 AC125238.3 RP11-343C2.11 RP11-253I19.4 DGKA ARL10 TTI1
ATP6V0E2 CGGBP1 BRAP GPR108 RP5-864K19.6 HERC1 SEC22C XRCC6 DTNB POU5F2 MRS2 ZNF75BP CCDC102A PFN1P8 RP11-336F14.1 SAXO6 AC104534.3 HNRNPA1P21 SLC31A1P1 PRKRIP1 ADAM22 G3BP1 MAPK3 SFT2D1 RPL9P7
AC011998.4 GNL3L RAMAC MCRIP2P1 MRPL45 SLC35A4 INKA1 SYT2 ABCB7 MBNL3 NUDT16 SOCS2 SENP1 SACK1E CHD8 XRCC6P2 BLTP1 RNASEH2A RP11-119H12.4 AKAP3 FAM25G H2AZP1 AXIN1 SH3GL3 CD200
CHST11 OAZ2 CKMT2 CCNYL1 MRPS35 MAOB RARS2 AGAP14P CPSF4 RP11-252P18.1 BORCS7-ASMT CASP7 CCND3 DNAJB9 IARS2 RPS6KB2 RP11-326A19.5 AC005008.3 DLG2 NCOA3 HNRNPA1P26 PAM16 RP11-849F2.7 RP5-1022E24.6 CTRL
RP11-458F8.1 GOLGA8R MTCO2P27 RP11-215H18.5 RP11-140L24.4 RP1-22N22.1 LAT2 POLR1C SNRPGP18 PTMA HMGB1P35 XPO7 UBXN2B BLZF1 OSTCP1 HNRNPA2B1 ELAPOR2 NECAP1 RP11-134G8.6 BBS12 SPDYE6 PET117 COX6CP14 RP1-159M24.1 TGIF1
